POLR1C (Homo sapiens): relations recorded in curated interaction databases

POLR1C interacts with ABCF2 (BioGRID) [PMID 26344197]; ADAMTSL4 (IntAct/BioGRID) [PMID 32296183]; AGO1 (IntAct) [PMID 17932509]; ARHGEF5 (IntAct/BioGRID) [PMID 32296183]; ARRB1 (IntAct/BioGRID) [PMID 17620599]; ARRB2 (IntAct/BioGRID) [PMID 17620599]; ATRIP (IntAct/BioGRID) [PMID 25416956]; AVPI1 (IntAct/BioGRID) [PMID 32296183]; BCCIP (BioGRID) [PMID 26344197]; BDP1 (BioGRID) [PMID 35271311]; BIN3 (IntAct/BioGRID) [PMID 32296183]; BIRC7 (IntAct/BioGRID) [PMID 25416956, 32296183]; BLZF1 (IntAct/BioGRID) [PMID 32296183]; BRD4 (BioGRID) [PMID 32416067, 35987950]; BRD7 (BioGRID) [PMID 30940648]; BRF1 (BioGRID) [PMID 35271311]; BYSL (BioGRID) [PMID 26344197]; C1QBP (BioGRID) [PMID 22939629]; C1orf105 (IntAct/BioGRID) [PMID 32296183]; C21orf58 (BioGRID) [PMID 32296183]; CBX8 (IntAct/BioGRID) [PMID 32296183]; CBY2 (IntAct/BioGRID) [PMID 27107012, 32296183]; CCDC33 (BioGRID) [PMID 25416956, 32296183]; CCNF (BioGRID) [PMID 36114006]; CCNK (IntAct/BioGRID) [PMID 32296183].
POLR1C interacts with CCT3 (IntAct/BioGRID) [PMID 32296183]; CDC5L (IntAct) [PMID 20467437]; CFL1 (BioGRID) [PMID 22939629]; CFTR (IntAct) [PMID 36012204]; CGGBP1 (IntAct/BioGRID) [PMID 32296183]; CHMP4C (BioGRID) [PMID 31586073]; CIAO1 (IntAct) [PMID 17353931]; CIRBP (BioGRID) [PMID 22939629]; CIT (BioGRID) [PMID 31586073]; CLU (IntAct/BioGRID) [PMID 21988832]; CNOT1 (BioGRID) [PMID 22863883]; CORO1A (BioGRID) [PMID 21988832]; CORO1B (BioGRID) [PMID 21988832]; CPSF4 (BioGRID) [PMID 35271311]; CRACR2A (IntAct/BioGRID) [PMID 32296183]; CRCP (IntAct/BioGRID) [PMID 22939629, 24981860, 26344197, 28514442, 33558764, 33558766 and 2 more]; CRY1 (IntAct) [PMID 23133559]; CRYAA (IntAct) [PMID 32814053]; CSNK2A1 (BioGRID) [PMID 35271311]; CSNK2A2 (IntAct/BioGRID) [PMID 32707033, 35271311]; CTNNB1 (BioGRID) [PMID 27684187]; CTPS1 (BioGRID) [PMID 22939629]; CUL3 (IntAct/BioGRID) [PMID 21145461, 35563538]; DCAF13 (BioGRID) [PMID 26344197]; DDX1 (BioGRID) [PMID 22863883].
POLR1C interacts with DDX18 (BioGRID) [PMID 26344197]; DDX24 (BioGRID) [PMID 22939629]; DDX47 (BioGRID) [PMID 26344197]; DHX37 (BioGRID) [PMID 22939629, 26344197]; DKC1 (BioGRID) [PMID 22939629]; DLD (IntAct/BioGRID) [PMID 29128334]; DNAAF10 (BioGRID) [PMID 24981860, 28561026]; DNAJC7 (BioGRID) [PMID 33957083]; DOT1L (BioGRID) [PMID 35850772]; DPF2 (BioGRID) [PMID 28533407]; DYNC1LI2 (BioGRID) [PMID 28718761]; E2F1 (BIND) [PMID 12808131]; E2F4 (BioGRID) [PMID 35253629]; EBNA1BP2 (BioGRID) [PMID 26344197]; EFHC2 (IntAct/BioGRID) [PMID 32296183]; EFTUD2 (BioGRID) [PMID 28515276]; EGLN3 (BioGRID) [PMID 26972000]; EIF3I (BioGRID) [PMID 26344197]; EIF4B (BioGRID) [PMID 22939629]; ENG (IntAct/BioGRID) [PMID 31540324]; EP300 (BioGRID) [PMID 33742100]; EP400 (IntAct/BioGRID) [PMID 32296183]; ESR1 (IntAct/BioGRID) [PMID 31527615]; FANCD2 (BioGRID) [PMID 31180492]; FBL (IntAct/BioGRID) [PMID 29568061].
POLR1C interacts with FBXW7 (BioGRID) [PMID 33658012]; FGF11 (BioGRID) [PMID 28027390]; FH (IntAct/BioGRID) [PMID 32296183]; FLNA (IntAct/DIP) [PMID 22307607]; FMR1 (IntAct/BioGRID) [PMID 32296183]; FN1 (IntAct/BioGRID) [PMID 19738201]; FOXA1 (BioGRID) [PMID 27926873]; FOXR2 (IntAct/BioGRID) [PMID 32296183]; FUCA2 (BioGRID) [PMID 35271311]; FZR1 (BioGRID) [PMID 33306668]; GAR1 (BioGRID) [PMID 26344197]; GAS8 (IntAct/BioGRID) [PMID 32296183]; GMPPB (IntAct/BioGRID) [PMID 32296183]; GOLGA6A (IntAct/BioGRID) [PMID 32296183]; GOLGA6L9 (IntAct/BioGRID) [PMID 32296183]; GPN1 (BioGRID) [PMID 33961781, 35271311]; GPN3 (IntAct/BioGRID) [PMID 26186194, 28514442, 33961781, 35271311]; GPRASP3 (IntAct/BioGRID) [PMID 32296183]; GRPEL1 (IntAct/BioGRID) [PMID 32296183]; GSTK1 (IntAct) [PMID 17353931]; GSTO2 (IntAct/BioGRID) [PMID 32296183]; GTPBP4 (BioGRID) [PMID 26344197]; H4C1 (BioGRID) [PMID 30804502]; H4C11 (BioGRID) [PMID 30804502]; H4C12 (BioGRID) [PMID 30804502].
POLR1C interacts with H4C13 (BioGRID) [PMID 30804502]; H4C14 (BioGRID) [PMID 30804502]; H4C15 (BioGRID) [PMID 30804502]; H4C16 (BioGRID) [PMID 30804502]; H4C2 (BioGRID) [PMID 30804502]; H4C3 (BioGRID) [PMID 30804502]; H4C4 (BioGRID) [PMID 30804502]; H4C5 (BioGRID) [PMID 30804502]; H4C6 (BioGRID) [PMID 30804502]; H4C8 (BioGRID) [PMID 30804502]; H4C9 (BioGRID) [PMID 30804502]; HDX (IntAct/BioGRID) [PMID 32296183]; HERPUD2 (BioGRID) [PMID 35271311]; HNF4A (BIND) [PMID 14988562]; HNRNPH1 (IntAct/BioGRID) [PMID 32296183]; HOXB9 (IntAct/BioGRID) [PMID 32296183]; HOXD12 (IntAct/BioGRID) [PMID 32296183]; HSCB (IntAct/BioGRID) [PMID 28380382]; HSP90AB1 (BioGRID) [PMID 35271311]; HSPA8 (BioGRID) [PMID 32687490]; HTT (IntAct/BioGRID) [PMID 25959826]; HYOU1 (BioGRID) [PMID 22939629]; IFI16 (BioGRID) [PMID 31665637]; IHO1 (IntAct/BioGRID) [PMID 25416956]; IKZF3 (IntAct/BioGRID) [PMID 25416956, 27107012, 31515488, 32296183].
POLR1C interacts with INCA1 (IntAct/BioGRID) [PMID 32296183]; ITFG1 (BioGRID) [PMID 25437307]; JUN (IntAct) [PMID 25609649]; KCTD1 (IntAct/BioGRID) [PMID 25416956, 32296183]; KCTD13 (IntAct/BioGRID) [PMID 32296183]; KIF14 (BioGRID) [PMID 31586073]; KIF20A (BioGRID) [PMID 31586073]; KIF23 (BioGRID) [PMID 31586073]; KLF15 (IntAct/BioGRID) [PMID 32296183]; KPNA2 (BioGRID) [PMID 35271311]; KPNB1 (BioGRID) [PMID 35271311]; KRT19 (IntAct/BioGRID) [PMID 25416956]; KRT75 (IntAct/BioGRID) [PMID 32296183]; KRT76 (IntAct/BioGRID) [PMID 32296183]; KRTAP12-2 (IntAct/BioGRID) [PMID 32296183]; KRTAP3-1 (IntAct/BioGRID) [PMID 32296183]; LMBR1L (BioGRID) [PMID 31073040]; LNX2 (IntAct/BioGRID) [PMID 27107012]; LRIF1 (IntAct/BioGRID) [PMID 32296183]; LRRK2 (IntAct) [PMID 31046837]; LZTS1 (IntAct/BioGRID) [PMID 32296183]; LZTS2 (IntAct/BioGRID) [PMID 25416956]; MAF1 (BioGRID) [PMID 35271311]; MAP3K14 (IntAct/BioGRID) [PMID 30833792]; MAPK6 (IntAct/BioGRID) [PMID 26972000].
POLR1C interacts with MAU2 (BioGRID) [PMID 31010829]; MAX (BIND) [PMID 12808131]; MBIP (IntAct/BioGRID) [PMID 25416956]; MEI4 (IntAct/BioGRID) [PMID 32296183]; MEN1 (BioGRID) [PMID 35850772]; MEOX2 (BioGRID) [PMID 32296183]; MKRN3 (IntAct/BioGRID) [PMID 27107012, 32296183]; MOB3C (BioGRID) [PMID 37536630]; MORN3 (IntAct/BioGRID) [PMID 32296183]; MRPS23 (IntAct/BioGRID) [PMID 32296183]; MYC (BIND/BioGRID) [PMID 12808131, 29467282, 36424410]; MYD88 (IntAct/BioGRID) [PMID 21988832]; MYO5B (BioGRID) [PMID 21988832]; MYZAP (BioGRID) [PMID 24981860]; NBEAL2 (IntAct) [PMID 29187380]; NCL (BioGRID) [PMID 26344197, 27049334, 35271311]; NDUFB10 (IntAct/BioGRID) [PMID 32296183]; NEDD4 (IntAct/BioGRID) [PMID 32296183]; NFATC2 (BioGRID) [PMID 27637333]; NFKBIB (IntAct/DIP/HPRD) [PMID 14743216]; NIF3L1 (IntAct/BioGRID) [PMID 32296183]; NMD3 (BioGRID) [PMID 26344197]; NME1 (IntAct/BioGRID/HPRD) [PMID 16189514, 21988832, 25416956, 31515488, 32296183]; NME4 (IntAct/BioGRID) [PMID 32296183]; NMT1 (BioGRID) [PMID 22863883].
POLR1C interacts with NOP9 (BioGRID) [PMID 26344197]; NR2C2 (BioGRID) [PMID 30463901]; NRBF2 (BioGRID) [PMID 35271311]; NRP1 (BioGRID) [PMID 34709727]; NSUN5 (BioGRID) [PMID 26344197]; NTRK1 (BioGRID) [PMID 25921289]; NUPR1 (BioGRID) [PMID 32780723]; PARP1 (BioGRID) [PMID 35013556]; PDRG1 (BioGRID) [PMID 24981860]; PDZD11 (BioGRID) [PMID 35271311]; PFDN2 (BioGRID) [PMID 24981860, 35271311]; PFDN6 (BioGRID) [PMID 24981860, 35271311]; PHLDA3 (IntAct) [PMID 17353931]; PIH1D1 (BioGRID) [PMID 24981860, 35271311]; PIH1D2 (IntAct/BioGRID) [PMID 32296183]; PLEKHA4 (BioGRID) [PMID 31091453]; PMS1 (BioGRID) [PMID 17148452]; POLDIP3 (BioGRID) [PMID 32296183]; POLR1A (IntAct/BioGRID) [PMID 19214185, 22939629, 24981860, 26344197, 26496610, 28514442 and 3 more]; POLR1B (IntAct/BioGRID) [PMID 19214185, 22939629, 24981860, 26344197, 28514442, 33961781 and 1 more]; POLR1D (IntAct/BioGRID/HPRD) [PMID 8955128, 16189514, 19214185, 21988832, 24981860, 25416956 and 7 more]; POLR1E (IntAct/BioGRID/HPRD) [PMID 9254723, 15226435, 17353931, 19214185, 24981860, 28514442 and 2 more]; POLR1F (IntAct/BioGRID) [PMID 26344197, 28514442, 33961781, 35271311]; POLR1G (IntAct/BioGRID) [PMID 15226435, 19214185, 24981860, 28514442, 33961781, 35271311]; POLR1H (BioGRID) [PMID 24981860, 33961781].
POLR1C interacts with POLR2A (BioGRID) [PMID 24981860]; POLR2B (BioGRID) [PMID 24981860]; POLR2C (BioGRID) [PMID 24981860, 26344197]; POLR2D (BioGRID) [PMID 24981860]; POLR2E (IntAct/BioGRID) [PMID 19214185, 22939629, 24981860, 26344197, 28514442, 33558764 and 3 more]; POLR2F (IntAct/BioGRID) [PMID 24981860, 26344197, 26496610, 33558764, 33558766, 33961781 and 1 more]; POLR2G (IntAct/BioGRID) [PMID 24981860, 32296183]; POLR2H (IntAct/BioGRID) [PMID 19214185, 22939629, 24981860, 26344197, 33558764, 33558766 and 2 more]; POLR2I (BioGRID) [PMID 24981860]; POLR2J (IntAct/BioGRID) [PMID 21988832, 24981860, 25416956, 28514442, 32296183, 33961781]; POLR2J2 (BioGRID) [PMID 32296183]; POLR2J3 (IntAct/BioGRID) [PMID 32296183]; POLR2K (IntAct/BioGRID) [PMID 24981860, 26344197, 33558764, 33558766, 35271311]; POLR2L (IntAct/BioGRID) [PMID 19214185, 24981860, 26344197, 28514442, 33558764, 33558766 and 2 more]; POLR2M (BioGRID) [PMID 24981860]; POLR3A (IntAct/BioGRID) [PMID 22939629, 24981860, 26344197, 28514442, 33558764, 33558766 and 3 more]; POLR3B (IntAct/BioGRID) [PMID 22939629, 24981860, 26344197, 28514442, 33558764, 33558766 and 4 more]; POLR3C (IntAct/BioGRID) [PMID 22939629, 26344197, 28514442, 33558764, 33558766, 33961781 and 2 more]; POLR3D (IntAct/BioGRID) [PMID 12391170, 24981860, 26186194, 26344197, 28514442, 33558764 and 4 more]; POLR3E (IntAct/BioGRID) [PMID 24981860, 26496610, 28514442, 33558764, 33558766, 33961781 and 2 more]; POLR3F (IntAct/BioGRID) [PMID 26344197, 28514442, 33558764, 33558766, 33961781, 35271311 and 1 more]; POLR3G (IntAct/BioGRID) [PMID 26344197, 28514442, 33558764, 33558766, 33961781, 35271311 and 1 more]; POLR3GL (IntAct/BioGRID) [PMID 28514442, 33961781, 35271311]; POLR3H (IntAct/BioGRID) [PMID 22939629, 24981860, 26344197, 28514442, 33558764, 33558766 and 2 more]; POLR3K (IntAct/BioGRID) [PMID 24981860, 26344197, 28514442, 33558764, 33558766, 33961781 and 1 more].
POLR1C interacts with PPARG (BioGRID) [PMID 30699358]; PPP2R3C (IntAct/BioGRID) [PMID 25416956]; PRC1 (BioGRID) [PMID 31586073]; PRKN (BioGRID) [PMID 35256949, 35509820]; PSMA1 (IntAct/BioGRID) [PMID 32296183]; PSMB7 (BioGRID) [PMID 26344197]; PTGES3 (BioGRID) [PMID 35271311]; PTPN21 (BioGRID) [PMID 27432908]; PUM3 (BioGRID) [PMID 26344197]; RBM48 (IntAct/BioGRID) [PMID 32296183]; RECQL4 (BioGRID) [PMID 29229926]; RIMBP3 (IntAct/BioGRID) [PMID 25416956, 32296183]; RIMBP3C (BioGRID) [PMID 32296183]; RIOK1 (BioGRID) [PMID 21081503]; RIPK4 (BioGRID) [PMID 26972000]; ROCK2 (IntAct/BioGRID) [PMID 28514442, 33961781]; RPAP1 (IntAct/BioGRID) [PMID 28514442, 33961781]; RPAP2 (BioGRID) [PMID 24981860]; RPAP3 (BioGRID) [PMID 24981860, 28561026, 33961781, 35271311]; RPL13A (BioGRID) [PMID 26344197]; RPRD1A (BioGRID) [PMID 24981860]; RPRD1B (BioGRID) [PMID 24981860]; RPRD2 (BioGRID) [PMID 24981860]; RPS6KL1 (IntAct/BioGRID) [PMID 32707033]; RRN3 (IntAct/BioGRID) [PMID 28514442, 33961781].
POLR1C interacts with RSPH14 (IntAct/BioGRID) [PMID 32296183]; RTCB (BioGRID) [PMID 22863883]; RUSC1 (IntAct/BioGRID) [PMID 32296183]; RUVBL1 (BioGRID) [PMID 26344197]; RUVBL2 (BioGRID) [PMID 35271311]; RYBP (IntAct/BioGRID) [PMID 34316702]; SAXO1 (IntAct/BioGRID) [PMID 25416956]; SCARB2 (IntAct/BioGRID) [PMID 30833792]; SMARCA2 (BioGRID) [PMID 26344197]; SMARCA5 (BioGRID) [PMID 26344197]; SMN1 (IntAct/BioGRID) [PMID 25416956, 32296183]; SMN2 (IntAct/BioGRID) [PMID 25416956, 32296183]; SNW1 (IntAct) [PMID 20467437]; SNX3 (BioGRID) [PMID 35271311]; SORBS3 (IntAct/BioGRID) [PMID 32296183]; SPATC1L (IntAct/BioGRID) [PMID 32296183]; SPMIP10 (IntAct/BioGRID) [PMID 32296183]; SPMIP2 (IntAct/BioGRID) [PMID 32296183]; SPRY1 (IntAct/BioGRID) [PMID 32296183]; SPSB3 (BioGRID) [PMID 33961781]; SRBD1 (BioGRID) [PMID 35271311]; SSB (BioGRID) [PMID 26344197]; SSRP1 (IntAct) [PMID 19214185]; STMN3 (IntAct/BioGRID) [PMID 32296183]; SUPT16H (IntAct) [PMID 19214185].
POLR1C interacts with TAF1 (BIND) [PMID 12808131]; TAF1D (IntAct/BioGRID) [PMID 19615732]; TASOR2 (IntAct/BioGRID) [PMID 25416956]; TAX1BP1 (IntAct/BioGRID) [PMID 32296183]; TBP (BioGRID) [PMID 35271311]; TCF4 (IntAct/BioGRID) [PMID 25416956]; TFIP11 (IntAct/BioGRID) [PMID 27107012, 32296183]; TIAM1 (IntAct) [PMID 35914814]; TIPARP (BioGRID) [PMID 35439318]; TLE5 (IntAct/BioGRID) [PMID 32296183]; TMEM121 (IntAct/BioGRID) [PMID 32296183]; TNFAIP1 (IntAct/BioGRID) [PMID 21988832, 25416956, 32296183]; TNNI1 (IntAct/BioGRID) [PMID 32296183]; TP53BP1 (BioGRID) [PMID 26344197]; TRAIP (IntAct/BioGRID) [PMID 32296183]; TRIM14 (IntAct/BioGRID) [PMID 32296183]; TRIM27 (IntAct/BioGRID) [PMID 25416956, 32296183]; TRIM28 (BioGRID) [PMID 29955894]; TRIM67 (BioGRID) [PMID 36215168]; TRIOBP (BioGRID) [PMID 21988832]; TRMT1L (BioGRID) [PMID 35271311]; TRMT61B (IntAct/BioGRID) [PMID 28514442, 33961781]; TSC22D4 (IntAct/BioGRID) [PMID 25416956, 32296183]; TSR1 (BioGRID) [PMID 22939629, 26344197]; UBC (BioGRID) [PMID 16196087].
POLR1C interacts with UNKL (IntAct/BioGRID) [PMID 32296183]; URI1 (BioGRID) [PMID 24981860, 27780869, 28561026, 35271311]; USP11 (IntAct/BioGRID) [PMID 19615732]; USP54 (IntAct/BioGRID) [PMID 32296183]; UXT (BioGRID) [PMID 24981860]; VCP (BioGRID) [PMID 29540532]; VIM (BioGRID) [PMID 21988832]; WASHC1 (BioGRID) [PMID 32296183]; WDR20 (IntAct/BioGRID) [PMID 19615732]; WDR36 (BioGRID) [PMID 26344197]; WDR76 (BioGRID) [PMID 31353912]; WRN (BioGRID/HPRD) [PMID 11971179]; XPA (IntAct/BioGRID) [PMID 32296183]; YAP1 (BioGRID) [PMID 35271311]; YPEL3 (BioGRID) [PMID 32296183]; ZBED1 (IntAct/BioGRID) [PMID 32296183]; ZBTB42 (IntAct/BioGRID) [PMID 32296183]; ZC2HC1C (IntAct/BioGRID) [PMID 32296183]; ZFP57 (IntAct/BioGRID) [PMID 32296183]; ZIM2 (IntAct/BioGRID) [PMID 32296183]; ZNF547 (IntAct/BioGRID) [PMID 32296183]; ZNF554 (IntAct/BioGRID) [PMID 32296183]; ZNF655 (IntAct/BioGRID) [PMID 32296183]; ZNF688 (IntAct/BioGRID) [PMID 32296183]; ZNF785 (BioGRID) [PMID 32296183].
POLR1C interacts with ZNF835 (IntAct/BioGRID) [PMID 32296183]; ZRANB1 (IntAct/BioGRID) [PMID 32296183, 35944360].
POLR1C is affected by magnesium(2+) (IntAct) [PMID 14681455, 33558764, 35133940]; zinc(2+) (IntAct) [PMID 14681455, 23150253, 33558764, 34887565, 35133940].
POLR1C is in a complex with CRCP (IntAct) [PMID 14681455, 33558764, 35133940]; POLR1A (IntAct) [PMID 14681455, 23150253, 34887565]; POLR1B (IntAct) [PMID 14681455, 23150253, 34887565]; POLR1D (IntAct) [PMID 14681455, 23150253, 33558764, 34887565, 35133940]; POLR1E (IntAct) [PMID 14681455, 23150253, 34887565]; POLR1F (IntAct) [PMID 14681455, 23150253, 34887565]; POLR1G (IntAct) [PMID 14681455, 23150253, 34887565]; POLR1H (IntAct) [PMID 14681455, 23150253, 34887565]; POLR2E (IntAct) [PMID 14681455, 23150253, 33558764, 34887565, 35133940]; POLR2F (IntAct) [PMID 14681455, 23150253, 33558764, 34887565, 35133940]; POLR2H (IntAct) [PMID 14681455, 23150253, 33558764, 34887565, 35133940]; POLR2K (IntAct) [PMID 14681455, 23150253, 33558764, 34887565, 35133940]; POLR2L (IntAct) [PMID 14681455, 23150253, 33558764, 34887565, 35133940]; POLR3A (IntAct) [PMID 14681455, 33558764, 35133940]; POLR3B (IntAct) [PMID 14681455, 33558764, 35133940]; POLR3C (IntAct) [PMID 14681455, 33558764, 35133940]; POLR3D (IntAct) [PMID 14681455, 33558764, 35133940]; POLR3E (IntAct) [PMID 14681455, 33558764, 35133940]; POLR3F (IntAct) [PMID 14681455, 33558764, 35133940]; POLR3G (IntAct) [PMID 14681455, 33558764, 35133940]; POLR3GL (IntAct) [PMID 14681455, 33558764, 35133940]; POLR3H (IntAct) [PMID 14681455, 33558764, 35133940]; POLR3K (IntAct) [PMID 14681455, 33558764, 35133940].